# GOBP_POSITIVE_REGULATION_OF_NERVOUS_SYSTEM_PROCESS

Organism: Mus musculus
Source: MSigDB 2026.2.Mm, GO biological process

positive regulation of nervous system process

Members (60):
Grin2a Cntnap2 Mtnr1b Abat Nrdc Pawr Slc25a12 Ntsr1 Qki Rnf10 S100b Cartpt Igf1 Hgf Elovl4 Cdk18 Wasf3 Itgax Il6 Trf Dag1 Cst7 Rims2 Itga2 Nrg1
Atpsckmt Gba1 Tac4 Tnfrsf1b Rims1 Smarca4 Igsf9b Nlgn2 Pard3 Zfp488 Myrf Fgfbp3 Egr2 Mir23a C3 Nmu Ngfr Nlgn3 Dicer1 Grm5 Tppp Sox10 Rnf220 Rapgef4 Ncmap
Sgms1os1 Tenm4 Chrnb4 Grin2b Trpv1 Unc13b Hcrt Tac1 Mag Tnr

Exact source: GO:0031646
